Relations of Homo sapiens FCRL6 in curated interaction databases, through Pathway Commons

FCRL6 interacts with GALNT15 (IntAct/BioGRID) [PMID 32296183].